# citrate transport (GO:0015746)

Organism: Drosophila melanogaster
Source: FlyEnrichr library GO Biological Process GeneRIF Predicted zscore
Set type: genes predicted for the term from their co-expression with genes already linked to it

Genes (113):
- ACC (Acetyl-CoA carboxylase)
- Acer (Angiotensin-converting enzyme-related)
- Acsl (Acyl-CoA synthetase long-chain)
- Adh (Alcohol dehydrogenase)
- AkhR (Adipokinetic hormone receptor)
- Alas (Aminolevulinate synthase)
- Aldh (Aldehyde dehydrogenase)
- Amph (Amphiphysin)
- atl (atlastin)
- ATP7 (ATP7)
- betaTub97EF (beta-Tubulin at 97EF)
- bgm (bubblegum)
- CG6178 (uncharacterized protein)
- CLIP-190 (Cytoplasmic linker protein 190)
- cry (cryptochrome)
- CrzR (Corazonin receptor)
- D2hgdh (D-2-hydroxyglutaric acid dehydrogenase)
- speck (speck)
- daw (dawdle)
- Desat1 (Desaturase 1)
- Dif (Dorsal-related immunity factor)
- DNaseII (Deoxyribonuclease II)
- eas (easily shocked)
- Efr (ER GDP-fucose transporter)
- Eno (Enolase)
- Est-6 (Esterase 6)
- Esyt2 (Extended synaptotagmin-like protein 2)
- fbl (fumble)
- Fer1HCH (Ferritin 1 heavy chain homologue)
- Fer2LCH (Ferritin 2 light chain homologue)
- Fhos (Formin homology 2 domain containing)
- Fmo-2 (Flavin-containing monooxygenase 2)
- fon (fondue)
- foxo (forkhead box, sub-group O)
- Gal (beta galactosidase)
- Gba1b (Glucocerebrosidase 1b)
- Gk1 (Glycerol kinase 1)
- Gnmt (Glycine N-methyltransferase)
- Gpdh1 (Glycerol-3-phosphate dehydrogenase 1)
- Gpo1 (Glycerophosphate oxidase 1)
- gzl (godzilla E3 ubiquitin protein ligase)
- HDAC6 (Histone deacetylase 6)
- Hnf4 (Hepatocyte nuclear factor 4)
- Idgf1 (Imaginal disc growth factor 1)
- Idgf2 (Imaginal disc growth factor 2)
- Idgf4 (Imaginal disc growth factor 4)
- Idgf6 (Imaginal disc growth factor 6)
- Idh (Isocitrate dehydrogenase)
- if (inflated)
- Indy (I'm not dead yet)
- IP3K2 (Inositol 1,4,5-triphosphate kinase 2)
- Iris (iris)
- Irk1 (Inwardly rectifying potassium channel 1)
- Irk2 (Inwardly rectifying potassium channel 2)
- kermit (kermit)
- Lapsyn (Leucine-rich repeat activity-regulated protein at synapses)
- Lip4 (Lipase 4)
- Lpin (Lipin)
- LpR1 (Lipophorin receptor 1)
- Lsd-1 (Lipid storage droplet-1)
- mAcon1 (Mitochondrial aconitase 1)
- Marf (Mitochondrial assembly regulatory factor)
- Mdr50 (Multi drug resistance 50)
- Men (Malic enzyme)
- mesh (mesh)
- Mfe2 (peroxisomal Multifunctional enzyme type 2)
- mino (minotaur)
- Mlp84B (Muscle LIM protein at 84B)
- mlt (mulet)
- modSP (modular serine protease)
- mxt (mextli)
- Myo61F (Myosin 61F)
- nec (necrotic)
- Nha1 (Na[+]/H[+] hydrogen antiporter 1)
- Nha2 (Na[+]/H[+] hydrogen antiporter 2)
- ninaD (neither inactivation nor afterpotential D)
- NLaz (Neural Lazarillo)
- Oda (Ornithine decarboxylase antizyme)
- Pdxk (Pyridoxal kinase)
- PGRP-LB (Peptidoglycan recognition protein LB)
- PGRP-LC (Peptidoglycan recognition protein LC)
- pHCl-2 (pH-sensitive chloride channel 2)
- Pink1 (PTEN-induced putative kinase 1)
- Prestin (prestin)
- pug (pugilist)
- pyd3 (pyd3)
- Rim2 (Replication in mitochondria 2)
- Root (Rootletin)
- sals (sarcomere length short)
- salt (salty dog)
- Sap-r (Saposin-related)
- SdhB (Succinate dehydrogenase, subunit B (iron-sulfur))
- SecCl (Secretory chloride channel)
- Sesn (Sestrin)
- SLC22A (SLC22A family member)
- smp-30 (Senescence marker protein-30)
- SPE (Spatzle-Processing Enzyme)
- Spn42Da (Serpin 42Da)
- Spn42Dd (Serpin 42Dd)
- svp (seven up)
- Taz (Tafazzin)
- Thor (thor)
- Tps1 (Trehalose-6-phosphate synthase 1)
- Trpml (Transient receptor potential cation channel, mucolipin)
- up (upheld)
- v (vermilion)
- Vha55 (Vacuolar H[+]-ATPase 55kD subunit)
- wat (waterproof)
- wdp (windpipe)
- whd (withered)
- wupA (wings up A)
- Zasp52 (Z band alternatively spliced PDZ-motif protein 52)
- Zasp66 (Z band alternatively spliced PDZ-motif protein 66)
